Organism: Canis lupus familiaris
Source: Gene Ontology annotations
Aspect: biological process
Evidence codes: IEA electronic annotation

Genes annotated directly (2):
- CDK2 (cyclin dependent kinase 2): involved in, IEA
- TPR (translocated promoter region, nuclear basket protein): involved in, IEA

GO term: positive regulation of heterochromatin formation
Any process that activates or increases the frequency, rate or extent of heterochromatin formation.
Identifier: GO:0031453
Synonyms: positive regulation of heterochromatin assembly; up regulation of heterochromatin formation; up-regulation of heterochromatin formation; upregulation of heterochromatin formation
Parent terms: is a regulation of heterochromatin formation; is a positive regulation of cellular component biogenesis; is a positive regulation of heterochromatin organization
Regulates: positively regulates heterochromatin formation
